Organism: Homo sapiens
Source: Harmonizome dataset GlyGen Glycosylated Proteins
Set type: glycan
Association: protein-ligand (chemical) associations curated from protein association studies
Measurement: association by literature curation

Genes (8):
- ALPI (alkaline phosphatase, intestinal)
- IFNG (interferon gamma)
- VWF (von Willebrand factor)
- PSAP (prosaposin)
- EPO (erythropoietin)
- F10 (coagulation factor X)
- ORM2 (orosomucoid 2)
- REN (renin)

Gene list: G18938DW
Link: https://glygen.org/glycan/G18938DW
